Organism: Homo sapiens
Source: Harmonizome dataset GeneRIF Biological Term Annotations
Set type: biological term
Association: gene-biological term associations from literature-supported statements describing functions of genes
Measurement: association by literature curation

Genes (54):
- AKTIP (AKT interacting protein)
- ALCAM (activated leukocyte cell adhesion molecule)
- ATL1 (atlastin GTPase 1)
- CD2 (CD2 molecule)
- CD244 (CD244 molecule)
- CD82 (CD82 molecule)
- CDH1 (cadherin 1)
- CDH2 (cadherin 2)
- CHRNA3 (cholinergic receptor nicotinic alpha 3 subunit)
- CHRNB4 (cholinergic receptor nicotinic beta 4 subunit)
- CRADD (CARD and death domain containing adaptor protein)
- CTSK (cathepsin K)
- EDARADD (EDAR associated via death domain)
- EEA1 (early endosome antigen 1)
- FBN2 (fibrillin 2)
- FCGR3B (Fc gamma receptor IIIb)
- FHOD1 (formin homology 2 domain containing 1)
- GABARAP (GABA type A receptor-associated protein)
- GJB1 (gap junction protein beta 1)
- GJB2 (gap junction protein beta 2)
- GJB6 (gap junction protein beta 6)
- HIF1A (hypoxia inducible factor 1 subunit alpha)
- HOOK1 (hook microtubule tethering protein 1)
- ICAM1 (intercellular adhesion molecule 1)
- IKBKB (inhibitor of nuclear factor kappa B kinase subunit beta)
- ITGAL (integrin subunit alpha L)
- LGALS3 (galectin 3)
- MAGED1 (MAGE family member D1)
- MAP1LC3A (microtubule associated protein 1 light chain 3 alpha)
- NECTIN1 (nectin cell adhesion molecule 1)
- NECTIN2 (nectin cell adhesion molecule 2)
- NUPR1 (nuclear protein 1, transcriptional regulator)
- NXF1 (nuclear RNA export factor 1)
- PIDD1 (p53-induced death domain protein 1)
- PLEKHM1 (pleckstrin homology and RUN domain containing M1)
- PRKCA (protein kinase C alpha)
- PRKCB (protein kinase C beta)
- PRKCG (protein kinase C gamma)
- RAC2 (Rac family small GTPase 2)
- RACK1 (receptor for activated C kinase 1)
- RBL1 (RB transcriptional corepressor like 1)
- RIPK1 (receptor interacting serine/threonine kinase 1)
- RIPK3 (receptor interacting serine/threonine kinase 3)
- SEPTIN4 (septin 4)
- SEPTIN5 (septin 5)
- SEPTIN8 (septin 8)
- SIRPG (signal regulatory protein gamma)
- SPN (sialophorin)
- STX17 (syntaxin 17)
- TICAM2 (TIR domain containing adaptor molecule 2)
- VAMP7 (vesicle associated membrane protein 7)
- VHL (von Hippel-Lindau tumor suppressor)
- VPS41 (VPS41 subunit of HOPS complex)
- ZNF350 (zinc finger protein 350)

Gene set: homotypic
